ZNF521 (zinc finger protein 521)
Homo sapiens, ChEA3, ARCHS4 co-expression library

Content: the 300 genes whose expression follows the factor's most closely across public RNA-seq samples

Co-expressed genes (300):
CDH2, ZFHX4, FZD3, NREP, ZIC4, IL17RD, ZIC1, TMSB15A, SDK2, TUBA1A, DCHS1, CBX5, ADGRL3, BOC, GLI3, MAGED1, DPYSL5, MAGED4B, ZNF532, DACH1, WASF3, TUBB2B, ZIC2, WSB1, MPDZ,
NYNRIN, ABI2, NR2F1, SKIDA1, CACHD1, NOVA1, ZNF618, ZNF608, CNTNAP2, ST8SIA2, ZNF423, RBFOX2, PTPRD, ZIC3, MARCKSL1, TSPAN11, CPXM1, AUTS2, DLK1, MAP6, CSRP2, TPBG, TTC3, COL4A6, MAGED4,
NCAM1, SYT11, TCEAL7, CLIP3, FEZF1, MAP2, FEZ1, TSPAN18, HNRNPA1, GSTA4, ADGRL2, KIF1B, CDON, JAM3, CRMP1, CNTFR, CBLN1, SOX2, OTX2, FIGN, ANXA11, ZNF736P2Y, MYEF2, UBE2E3, CACNG7,
RCN2, PTPRG, VANGL2, EPHA4, PCDHB2, STOX2, SALL2, DPYSL4, WLS, GREB1L, MAGED2, FAT4, TCF12, S100A11, EFS, NLGN2, STMN1, ZNF738, TENM4, COL4A5, PRRT2, PRTG, TIA1, FNBP1L, DCC,
ZSCAN18, TRPM3, OAZ1, ST6GALNAC5, SYNGR2, FXYD6, TMEM47, RUFY3, JAM2, SSBP3, TCAF1, FBXL7, SEPTIN3, QKI, CD34, TUBB3, TMEM35A, PFN2, MMRN1, MACROH2A2, PLP2, CCNI, RFX4, MEGF10, CSRNP3,
MSANTD3-TMEFF1, CRB2, ADRM1, MAPK10, SLIT2, VAT1L, MYH10, POU3F3, PNMA8A, MDGA1, DPYSL3, DCLK2, MFAP2, RHOJ, IGDCC4, LRRN1, PFN1, EPHA7, TRO, KDM5B, CYBA, MID1, TMSB15B, TLE4, MAP1B,
TIE1, LDB2, ZBTB7B, GPR173, SOX1, B2M, CTNNA2, GDF11, AP1M2, GTF2IP1, BEX4, NFATC4, PHF21B, ATAT1, NDN, DDAH2, HDAC2, YWHAE, GAP43, PBX1, MSI2, ATP1B2, IGLON5, ARPC1B, CDO1,
HLA-A, NIPSNAP1, TUBB, KLHL23, FAM131B, CIB1, ADAMTS7, CLASP2, NELL2, SALL1, POU3F2, H3-3A, MEX3A, ENO2, SCHIP1, EFNA5, SSBP2, BEX3, PLPPR3, RAB1B, TP53BP1, ENAH, PTPRS, KCNT2, RGMA,
GPM6B, TRIM2, SV2A, SOX21, KIF5C, CEP170, SOX11, NDRG4, AMPH, TRIM25, CRISPLD1, CALCRL, IFT81, SEPTIN2, UCHL1, FAM229B, ISYNA1, EFHD2, ILDR2, NRXN2, NPAS3, PBX3, ISLR2, TAGLN3, STMN4,
MLLT11, DRAXIN, ARPC4, PKIA, TENM3, MARCKS, FAM171A1, MORF4L1, ESRRA, CHD7, B3GNT2, RND2, CDH5, CTNND2, SORCS2, OSTF1, EHBP1L1, GRK6, EPHB2, PRKCD, DZIP1, S100A10, SLC16A2, TUB, ATP6V0E1,
PRR13, TMEM132C, SEPTIN11, TAGLN2, EXTL2, NOVA2, GPC2, CPT1C, SLC17A6, ZNF462, USP11, GRIK5, STAT6, PRDM16, RBM47, TRIB2, KIDINS220, KLHDC8B, SBK1, AGPAT4, ACVR2B, TAP1, SRGAP3, PREX2, BAZ2B,
VASP, PHF6, MEIS1, BRSK2, TAP2, TPGS2, ST6GALNAC3, RNF144A, MYL12A, LGI1, LIX1, PRELID1, HIP1, DIXDC1, WNK3, NEO1, RASSF5, LHFPL6, WDR1, NFKB2, PLCH1, ROBO1, LSR, SPRY1, LSAMP
